microRNA set: rescue of stalled ribosome (GO:0072344)
Species: Mus musculus
Database: miEAA, GO Annotations indirect mature

microRNAs (35):
mmu-miR-124-3p mmu-miR-466n-5p mmu-miR-466e-3p mmu-miR-298-5p mmu-miR-466j mmu-miR-218-5p mmu-miR-297b-3p mmu-miR-466d-3p mmu-miR-709 mmu-miR-1195 mmu-miR-10a-5p mmu-miR-669m-3p mmu-miR-532-5p mmu-miR-10b-5p mmu-miR-362-5p mmu-miR-466m-5p mmu-miR-3089-5p mmu-miR-339-5p mmu-miR-466h-5p mmu-miR-876-5p mmu-miR-466n-3p mmu-miR-501-5p mmu-miR-5125 mmu-miR-3082-5p mmu-miR-467g
mmu-miR-3110-5p mmu-miR-669m-5p mmu-miR-541-5p mmu-miR-340-5p mmu-miR-338-3p mmu-miR-669f-3p mmu-miR-511-5p mmu-miR-466a-3p mmu-miR-1199-5p mmu-miR-706
